Organism: Pseudomonas aeruginosa PAO1
Source: Gene Ontology annotations
Aspect: biological process
Evidence codes: IBA biological aspect of ancestor

Genes annotated directly (3):
- PA5227 (hypothetical protein): involved in, IBA
- zipA (cell division protein ZipA): involved in, IBA
- ftsQ (cell division protein FtsQ): involved in, IBA

Further genes annotated to more specific terms (2):
- minC (septum formation inhibitor)
- minE (cell division topological specificity factor MinE)

GO term: division septum assembly
The assembly and arrangement of a septum that spans the plasma membrane interface between progeny cells following cytokinesis. The progeny cells that form a division septum are not able to exchange intracellular material.
Identifier: GO:0000917
Synonyms: division septum formation; formation of division septum
Parent terms: is a cell septum assembly
Child terms with annotated genes: division septum site selection (2)
